# Bilateral elbow dislocations

Organism: Homo sapiens
Source: Human Phenotype Ontology gene annotations

Genes with this phenotype in their diseases (3):
- MAFB (MAF bZIP transcription factor B): multicentric carpo-tarsal osteolysis with or without nephropathy (OMIM:166300, 1/1)
- CHST3 (carbohydrate sulfotransferase 3): Larsen-like syndrome, B3GAT3 type (OMIM:245600)
- B3GAT3 (beta-1,3-glucuronyltransferase 3): Larsen-like syndrome, B3GAT3 type (OMIM:245600)

Identifier: HP:0005021
Synonyms: Dislocated elbows on both sides
Parent terms: is a Elbow dislocation
